Organism: Xenopus laevis
Source: Gene Ontology annotations
Aspect: biological process
Evidence codes: IEA electronic annotation

Genes annotated directly (2):
- nopchap1.L (NOP protein chaperone 1 L homeolog): acts upstream of or within, IEA
- nopchap1.S (NOP protein chaperone 1 S homeolog): acts upstream of or within, IEA

GO term: box C/D snoRNP assembly
The aggregation, arrangement and bonding together of proteins and a box C/D snoRNA to form a box C/D small nucleolar ribonucleoprotein (snoRNP) complex.
Identifier: GO:0000492
Synonyms: box C/D small nucleolar ribonucleoprotein complex assembly
Parent terms: is a small nucleolar ribonucleoprotein complex assembly
